cardiac muscle cell differentiation
Danio rerio, FishEnrichr library Phenotype GeneRIF

Set type: genes linked to the term through PubMed papers that mention both

Genes (11):
- tpm3 (tropomyosin 3)
- nr2f1a (nuclear receptor subfamily 2, group F, member 1a)
- notch1a (notch receptor 1a)
- mespaa (mesoderm posterior aa)
- ddx39ab (DExD-box helicase 39Ab)
- qkia (QKI, KH domain containing, RNA binding a)
- kdm6ba (lysine demethylase 6Ba)
- tbx5a (T-box transcription factor 5a)
- kdm6bb (lysine demethylase 6B b)
- tpcn2 (two pore segment channel 2)
- serpine1 (serpin peptidase inhibitor, clade E (nexin, plasminogen activator inhibitor type 1), member 1)
